# POU2F1 (POU class 2 homeobox 1) (part 2 of 3)

Organism: Homo sapiens
Source: GTRD 20.06
Method: at least one ChIP-seq meta-cluster of the factor in the promoter, -1000 to +100 bp from the transcription start site

Bound genes, continued:
ENSG00000256044, ENSG00000256100, ENSG00000256128, ENSG00000256155, ENSG00000256206, ENSG00000256342, ENSG00000256407, ENSG00000256514, ENSG00000256566, ENSG00000256646, ENSG00000256742, ENSG00000256825, ENSG00000256843, ENSG00000256861, ENSG00000256906, ENSG00000256943, ENSG00000256950, ENSG00000256966, ENSG00000257155, ENSG00000257303, ENSG00000257355, ENSG00000257379, ENSG00000257489, ENSG00000257512, ENSG00000257545,
ENSG00000257599, ENSG00000257921, ENSG00000257935, ENSG00000258017, ENSG00000258091, ENSG00000258101, ENSG00000258230, ENSG00000258284, ENSG00000258304, ENSG00000258311, ENSG00000258325, ENSG00000258375, ENSG00000258384, ENSG00000258457, ENSG00000258465, ENSG00000258506, ENSG00000258529, ENSG00000258633, ENSG00000258674, ENSG00000258677, ENSG00000258704, ENSG00000258740, ENSG00000258743, ENSG00000258790, ENSG00000258881,
ENSG00000258957, ENSG00000258999, ENSG00000259053, ENSG00000259059, ENSG00000259080, ENSG00000259098, ENSG00000259132, ENSG00000259164, ENSG00000259307, ENSG00000259316, ENSG00000259322, ENSG00000259347, ENSG00000259349, ENSG00000259354, ENSG00000259441, ENSG00000259467, ENSG00000259474, ENSG00000259522, ENSG00000259641, ENSG00000259664, ENSG00000259700, ENSG00000259784, ENSG00000259826, ENSG00000259943, ENSG00000259953,
ENSG00000259983, ENSG00000260031, ENSG00000260101, ENSG00000260170, ENSG00000260173, ENSG00000260209, ENSG00000260219, ENSG00000260274, ENSG00000260342, ENSG00000260352, ENSG00000260404, ENSG00000260475, ENSG00000260498, ENSG00000260519, ENSG00000260537, ENSG00000260572, ENSG00000260624, ENSG00000260650, ENSG00000260669, ENSG00000260735, ENSG00000260776, ENSG00000260782, ENSG00000260927, ENSG00000261071, ENSG00000261130,
ENSG00000261202, ENSG00000261227, ENSG00000261239, ENSG00000261242, ENSG00000261303, ENSG00000261332, ENSG00000261348, ENSG00000261349, ENSG00000261424, ENSG00000261427, ENSG00000261549, ENSG00000261595, ENSG00000261717, ENSG00000261832, ENSG00000261886, ENSG00000262001, ENSG00000262099, ENSG00000262304, ENSG00000262481, ENSG00000262633, ENSG00000262660, ENSG00000262728, ENSG00000262879, ENSG00000263020, ENSG00000263063,
ENSG00000263370, ENSG00000263809, ENSG00000263917, ENSG00000263934, ENSG00000264187, ENSG00000264289, ENSG00000264488, ENSG00000264772, ENSG00000264920, ENSG00000265099, ENSG00000265179, ENSG00000265818, ENSG00000266575, ENSG00000266929, ENSG00000266969, ENSG00000266988, ENSG00000266989, ENSG00000267001, ENSG00000267002, ENSG00000267059, ENSG00000267120, ENSG00000267140, ENSG00000267173, ENSG00000267179, ENSG00000267188,
ENSG00000267228, ENSG00000267239, ENSG00000267261, ENSG00000267268, ENSG00000267278, ENSG00000267282, ENSG00000267321, ENSG00000267334, ENSG00000267335, ENSG00000267340, ENSG00000267360, ENSG00000267370, ENSG00000267395, ENSG00000267475, ENSG00000267477, ENSG00000267598, ENSG00000267653, ENSG00000267905, ENSG00000267986, ENSG00000268061, ENSG00000268107, ENSG00000268133, ENSG00000268163, ENSG00000268173, ENSG00000268266,
ENSG00000268400, ENSG00000268744, ENSG00000268750, ENSG00000268790, ENSG00000268858, ENSG00000268870, ENSG00000268889, ENSG00000269026, ENSG00000269038, ENSG00000269107, ENSG00000269118, ENSG00000269145, ENSG00000269181, ENSG00000269307, ENSG00000269388, ENSG00000269476, ENSG00000269590, ENSG00000269859, ENSG00000269921, ENSG00000270024, ENSG00000270136, ENSG00000270177, ENSG00000270269, ENSG00000270316, ENSG00000270332,
ENSG00000270356, ENSG00000270604, ENSG00000270727, ENSG00000270876, ENSG00000270954, ENSG00000270982, ENSG00000270997, ENSG00000271002, ENSG00000271022, ENSG00000271040, ENSG00000271202, ENSG00000271220, ENSG00000271269, ENSG00000271538, ENSG00000271600, ENSG00000271707, ENSG00000271784, ENSG00000271849, ENSG00000271853, ENSG00000271918, ENSG00000271938, ENSG00000271949, ENSG00000271991, ENSG00000272068, ENSG00000272145,
ENSG00000272146, ENSG00000272195, ENSG00000272205, ENSG00000272250, ENSG00000272384, ENSG00000272459, ENSG00000272476, ENSG00000272556, ENSG00000272617, ENSG00000272645, ENSG00000272662, ENSG00000272677, ENSG00000272679, ENSG00000272693, ENSG00000272752, ENSG00000272772, ENSG00000272801, ENSG00000272869, ENSG00000272888, ENSG00000272894, ENSG00000272994, ENSG00000273004, ENSG00000273025, ENSG00000273046, ENSG00000273049,
ENSG00000273062, ENSG00000273167, ENSG00000273179, ENSG00000273184, ENSG00000273189, ENSG00000273269, ENSG00000273345, ENSG00000273432, ENSG00000273433, ENSG00000273623, ENSG00000273654, ENSG00000274760, ENSG00000274798, ENSG00000275294, ENSG00000275348, ENSG00000275395, ENSG00000275634, ENSG00000275693, ENSG00000276089, ENSG00000276185, ENSG00000276507, ENSG00000277108, ENSG00000277142, ENSG00000277583, ENSG00000277611,
ENSG00000277782, ENSG00000277922, ENSG00000278773, ENSG00000278862, ENSG00000278901, ENSG00000278952, ENSG00000279056, ENSG00000279069, ENSG00000279086, ENSG00000279114, ENSG00000279161, ENSG00000279221, ENSG00000279259, ENSG00000279306, ENSG00000279322, ENSG00000279363, ENSG00000279401, ENSG00000279407, ENSG00000279446, ENSG00000279447, ENSG00000279455, ENSG00000279539, ENSG00000279559, ENSG00000279602, ENSG00000279641,
ENSG00000279691, ENSG00000279692, ENSG00000279711, ENSG00000279722, ENSG00000279789, ENSG00000279865, ENSG00000279939, ENSG00000279964, ENSG00000280046, ENSG00000280129, ENSG00000280132, ENSG00000280151, ENSG00000280152, ENSG00000280177, ENSG00000280247, ENSG00000280277, ENSG00000280347, ENSG00000280365, ENSG00000280367, ENSG00000280400, ENSG00000280403, ENSG00000280420, ENSG00000280426, ENSG00000280440, ENSG00000280453,
ENSG00000280530, ENSG00000280671, ENSG00000280734, ENSG00000280893, ENSG00000280916, ENSG00000281010, ENSG00000281039, ENSG00000281311, ENSG00000281501, ENSG00000281880, ENSG00000282278, ENSG00000282381, ENSG00000282682, ENSG00000282732, ENSG00000282870, ENSG00000282988, ENSG00000282995, ENSG00000282996, ENSG00000283108, ENSG00000283156, ENSG00000283189, ENSG00000283201, ENSG00000283234, ENSG00000283263, ENSG00000283321,
ENSG00000283485, ENSG00000283549, ENSG00000283635, ENTPD1-AS1, ENTPD7, ENY2, EOLA1, EOLA1-DT, EOLA2, EOLA2-DT, EP300, EP400P1, EPB41L4A, EPC1, EPCIP-AS1, EPG5, EPHA1, EPHA2, EPHA3, EPHA4, EPHB1, EPHB3, EPHB4, EPHX2, EPIC1,
EPM2AIP1, EPN1, EPN3, EPOR, EPRS1, EPS15, EPS15-AS1, EPS8, EPS8L1, EPS8L2, ERAP1, ERAP2, ERBB2, ERBB3, ERBB4, ERC2, ERCC1, ERCC2, ERCC4, ERCC5, ERCC6, ERCC6L2, ERCC6L2-AS1, ERG28, ERGIC1,
ERGIC2, ERI2, ERICH1, ERICH6, ERICH6-AS1, ERLNC1, ERMAP, ERO1B, ERP29, ERP44, ERV3-1, ERVK3-1, ERVV-2, ESAM-AS1, ESD, ESF1, ESPL1, ESPNL, ESR2, ESRP1, ESRP2, ESRRA, ESRRG, ESS2, ESYT1,
ESYT2, ETF1, ETFA, ETFBKMT, ETFDH, ETNK2, ETV1, ETV4, ETV5, ETV6, EVI5, EVI5L, EVPL, EWSAT1, EWSR1, EXD2, EXOC2, EXOC3L4, EXOC4, EXOC5, EXOC6B, EXOC8, EXOSC1, EXOSC2, EXOSC3,
EXOSC5, EXOSC6, EXOSC7, EXOSC9, EXPH5, EXTL2, EXTL3, EXTL3-AS1, EYA3, EYS, EZH1, F11R, F2, F2RL1, FAABTP, FAAH2, FAAP24, FADS1, FADS2, FAF1, FAF2, FAF2P1, FAM107B, FAM110A, FAM110B,
FAM111A-DT, FAM111B, FAM117A, FAM120AOS, FAM131C, FAM133B, FAM133GP, FAM135A, FAM149B1, FAM156A, FAM157A, FAM161A, FAM168A, FAM174A, FAM174A-DT, FAM174B, FAM177B, FAM185A, FAM193A, FAM193B, FAM199X, FAM204A, FAM216A, FAM219A, FAM220A,
FAM227A, FAM228B, FAM229B, FAM234A, FAM234B, FAM24B, FAM32A, FAM3B, FAM43A, FAM47E, FAM66B, FAM66C, FAM76A, FAM81A, FAM86B3P, FAM86C1P, FAM86HP, FAM86KP, FAM8A1, FAN1, FANCG, FANCM, FAR2-AS1, FARP1, FARP2,
FARS2, FASTKD1, FASTKD2, FASTKD4, FASTKD5, FAT1, FAT3, FAUP4, FAXC, FAXDC2, FBRS, FBXL12, FBXL15, FBXL17, FBXL19, FBXL20, FBXL4, FBXL5, FBXL8, FBXL9P, FBXO10, FBXO16, FBXO2, FBXO24, FBXO27,
FBXO33, FBXO36, FBXO38, FBXO42, FBXO46, FBXO47, FBXO48, FBXO7, FBXO8, FBXO9, FBXW11, FBXW2, FBXW7, FBXW9, FCF1, FCHO1, FCHSD1, FCN3, FCSK, FDFT1, FDPS, FDX2, FDXACB1, FDXR, FEM1A,
FEM1B, FER, FERRY3, FEZF1, FEZF1-AS1, FGD4, FGD5-AS1, FGD6, FGF12, FGF18, FGF23, FGFR1OP2, FGL1, FH, FHAD1, FHAD1-AS1, FHIP1A, FHIT, FHL1P1, FICD, FIG4, FIP1L1, FIRRM, FIZ1, FKBP10,
FKBP14, FKBP15, FKBP1B, FKBP3, FKBP5, FKBP8, FKBPL, FKTN, FKTN-AS1, FLAD1, FLCN, FLG-AS1, FLII, FLNB, FLNC-AS1, FLRT2, FLRT3, FLT3LG, FLVCR1, FLVCR1-DT, FLYWCH1, FLYWCH2, FMC1, FMC1-LUC7L2, FMN2,
FMO4, FMO5, FMOD, FN3KRP, FNBP1L, FNBP4, FNDC11, FNDC3A, FNDC3B, FNTB, FOCAD, FOLH1, FOS, FOSB, FOSL2, FOXA3, FOXC2, FOXD1, FOXD3-AS1, FOXJ3, FOXK2, FOXL1, FOXM1, FOXO3, FOXP1,
FOXP2, FOXRED1, FOXRED2, FP325332.1, FPGS, FPGT, FRA10AC1, FRAS1, FRAT1, FREM2, FRG1, FRG1-DT, FRG1BP, FRG1CP, FRG1FP, FRG1HP, FRG1JP, FRMD4B, FRMD5, FRMD6, FRMPD2, FRY, FRYL, FSBP, FSD1,
FSIP1, FSTL5, FTO, FTSJ1, FTSJ3, FTX, FUBP1, FUCA1, FURIN, FUS, FUZ, FXR2, FXYD6, FYRD1, FZD1, FZD2, FZD5, FZD8, FZR1, G2E3, G3BP1, G3BP2, G6PC3, GAA, GABARAP,
GABARAPL1, GABPB1, GABPB2, GABRA6, GABRB2, GABRB3, GADD45A, GADD45B, GADD45G, GAL3ST1, GALK2, GALM, GALNS, GALNT12, GALNT7, GALNT9, GALT, GAN, GANAB, GAPDH, GAPVD1, GARIN5A, GARNL3, GART, GAS1,
GAS1RR, GAS2, GAS5, GATA2, GATAD1, GATAD2A, GATAD2B, GATB, GATM, GBA1, GBA1LP, GBF1, GCA, GCC2, GCC2-AS1, GCDH, GCFC2, GCH1, GCHFR, GCNT2, GCSH, GDAP1, GDAP2, GDE1, GDF11,
GDF5, GDF9, GDI2, GDPD1, GEMIN2, GEMIN6, GEMIN8, GET1, GET3, GFAP, GFI1B, GFM1, GFM2, GFOD1, GFOD2, GFRA2, GGA1, GGA3, GGCT, GGH, GGN, GGPS1, GHDC, GHET1, GHITM,
GID4, GIGYF2, GIHCG, GIN1, GINS1, GINS2, GINS3, GINS4, GIPC1, GIPR, GIT2, GLA, GLB1, GLCCI1, GLCE, GLDC, GLE1, GLG1, GLI1, GLI3, GLIPR1L2, GLIS3, GLMP, GLO1, GLOD4,
GLRX5, GLS, GLS2, GLTC1, GLUD1P2, GLUD1P3, GLYATL1, GLYATL1-AS1, GLYCTK, GLYR1, GMDS, GMEB1, GMNC, GMNN, GMPPA, GMPR2, GNA12, GNA14, GNAI1, GNAI2, GNAL, GNAT1, GNAZ, GNB2, GNG5,
GNL1, GNL3, GNMT, GNPAT, GNPDA2, GNPTAB, GNRHR2, GNS, GOLGA1, GOLGA2, GOLGA4-AS1, GOLGA6L2, GOLGB1, GOLPH3, GOLPH3L, GOLT1A, GOLT1B, GON4L, GOPC, GORAB, GORAB-AS1, GORASP2, GOSR1, GOSR2, GOT1,
GOT1-DT, GPAA1, GPALPP1, GPANK1, GPATCH11, GPATCH2, GPATCH4, GPBP1, GPBP1L1, GPC1, GPC2, GPC5, GPC6, GPD1L, GPHN, GPKOW, GPM6A, GPN1, GPN2, GPN3, GPNMB, GPR108, GPR137, GPR137C, GPR146,
GPR156, GPR162, GPR180, GPR37, GPR85, GPRASP3, GPRC5A, GPRC5B, GPRC5C, GPSM3, GRAMD1C, GRAMD2B, GRB10, GRB2, GRB7, GREB1, GRHL2, GRHL2-DT, GRIA2, GRIP2, GRK4, GRK6, GRM1, GRN, GRPEL1,
GRPEL2, GRWD1, GSAP, GSE1, GSK3A, GSK3B, GSK3B-DT, GSPT1, GSR, GSS, GSTA3, GSTA4, GSTCD, GSTM2, GSTM3, GSTO1, GSTO2, GSTP1, GTF2B, GTF2E1, GTF2F2, GTF2H1, GTF2H3, GTF2H4, GTF2IP12,
GTF3C2, GTF3C2-AS2, GTF3C3, GTF3C5, GTF3C6, GTPBP1, GTPBP2, GTPBP3, GTPBP8, GTSE1, GTSE1-DT, GUCD1, GUCY1B1, GUK1, GUSBP5, GVQW3, GXYLT2, GYS1, H2AC10P, H2AC11, H2AC12, H2AC13, H2AC14, H2AC15, H2AC16,
H2AC17, H2AC20, H2AC21, H2AC25, H2AC2P, H2AC4, H2AC6, H2AC7, H2AC8, H2AJ, H2AX, H2AZ1, H2AZ2, H2AZ2-DT, H2BC10, H2BC11, H2BC12, H2BC13, H2BC14, H2BC15, H2BC16P, H2BC17, H2BC18, H2BC20P, H2BC21,
H2BC26, H2BC27P, H2BC2P, H2BC3, H2BC4, H2BC5, H2BC6, H2BC7, H2BC8, H2BP1, H3-3A, H3-3B, H3C1, H3C10, H3C11, H3C12, H3C13, H3C4, H3C6, H3C9P, H3P33, H3P9, H4C16, H4C2, H4C3,
H4C4, H4C5, H4C8, HACD2, HACL1, HADH, HADHB, HAGH, HAP1, HAPSTR1, HARBI1, HARS1, HARS2, HAS3, HASPIN, HAUS3, HAUS5, HAUS5-DT, HAUS6, HAVCR2, HAX1, HBA1, HBP1, HBQ1, HBS1L,
HCFC1-AS1, HCFC1R1, HCFC2, HCG15, HCG25, HCG27, HCN3, HDAC11, HDAC2, HDAC4, HDAC4-AS1, HDAC5, HDAC9, HDGF, HDGFL2, HDIP1, HDLBP, HEATR1, HEATR3, HEATR5B, HECTD4, HELB, HELLS, HELQ, HELT,
HEMK1, HERC3, HERC4, HERC5, HES7, HESX1, HEXB, HEXIM1, HEXIM2, HEY2, HGSNAT, HHLA2, HIBADH, HIBCH, HIC1, HIF1AN, HIF3A, HIKESHI, HILPDA, HILPDA-AS1, HINT2, HINT3, HIP1R, HIPK1, HIPK1-AS1,
HIRA, HIST1H3B, HIST2H2AA3, HIST2H2BB, HIVEP1, HIVEP3, HJURP, HK1, HLA-DMA, HLA-DRA, HLA-E, HLTF, HLTF-AS1, HLX, HMBOX1, HMBS, HMCN1, HMG20A, HMG20B, HMGA1, HMGB1, HMGB2, HMGB3, HMGB3P22, HMGCL,
HMGCR, HMGCS1, HMGN1, HMGN1P6, HMGN3-AS1, HMGN4, HMGN5, HMGXB3, HMGXB4, HMOX2, HNF1B, HNMT, HNRNPA0, HNRNPA1, HNRNPA2B1, HNRNPAB, HNRNPC, HNRNPCL1, HNRNPD, HNRNPF, HNRNPH1, HNRNPH2, HNRNPK, HNRNPL, HNRNPM,
HNRNPR, HNRNPUL1, HNRNPUL2, HNRNPUL2-BSCL2, HOGA1, HOMER2, HOMEZ, HOOK2, HOPX, HORMAD2, HORMAD2-AS1, HOXA10-HOXA9, HOXA3, HOXA6, HOXA7, HOXA9, HOXB3, HOXB6, HOXB7, HOXB8, HOXC-AS1, HOXC10, HOXC13, HOXC4, HOXC5,
HOXC9, HPCA, HPCAL4, HPS5, HRAS, HROB, HS2ST1, HS3ST3B1, HSCB, HSD11B1L, HSD17B11, HSD17B12, HSD17B14, HSD17B4, HSD17B7P2, HSD3B7, HSDL1, HSDL2, HSF1, HSF2, HSP90AB1, HSP90B1, HSPA12A, HSPA13, HSPA14,
HSPA1A, HSPA1B, HSPA1L, HSPA2, HSPA2-AS1, HSPA4, HSPA5, HSPA5-DT, HSPA6, HSPA8, HSPA9, HSPB6, HSPB8, HSPBAP1, HSPBAP1P1, HSPBP1, HSPD1, HSPE1, HSPG2, HSPH1, HTATSF1, HTD2, HTR1A, HTR3A, HTRA2,
HUS1, HUWE1, HYAL2, HYAL3, HYCC1, HYCC2, HYKK, IARS1, IARS2, IBA57, IBA57-DT, IBTK, ICE1, ICE2, ICMT-DT, ID1, ID2, ID3, IDH1, IDH1-AS1, IDH3G, IDI1, IER2, IER3, IER3IP1,
IER5, IER5L, IFI35, IFI44, IFI6, IFITM1, IFITM2, IFITM3, IFNAR1, IFRD1, IFRD2, IFT122, IFT140, IFT172, IFT20, IFT22, IFT27, IFT38, IFT46, IFT56, IFT57, IFT70A, IFT74, IFT74-AS1, IFT80,
IFT81, IFTAP, IGDCC4, IGF2BP3, IGFLR1, IGHV1-17, IGHV1-2, IGHV1-24, IGHV1-3, IGHV1-58, IGHV1OR21-1, IGHV7-27, IGHV7-4-1, IGKV6D-41, IGLV11-55, IGLV2-18, IGLV3-19, IGLV9-49, IGLVV-58, IGSF3, IGSF5, IGSF9, IGSF9B, IK, IKBKE,
IKZF2, IKZF4, IKZF5, IL11RA, IL17RB, IL22RA2, IL23A, IL34, IL4I1, IL4R, IL5RA, ILDR2, ILF2, ILF3, ILF3-DT, ILRUN, IMMP1L, IMMT, IMP3, IMPA1, IMPA2, IMPACT, IMPDH1, IMPDH2, INAFM1,
INCENP, ING1, ING3, ING4, ING5, INKA2, INO80, INO80B, INO80B-WBP1, INO80C, INPP5B, INPP5D, INPP5J, INPPL1, INSIG2, INSL5, INSL6, INTS1, INTS10, INTS11, INTS12, INTS13, INTS14, INTS3, INTS4,
INTS5, INTS6, INTS6-AS1, INTS6L, INTS6L-AS1, INTS7, INTS8, INTS9, INVS, IP6K1, IP6K2, IPCEF1, IPO11, IPO4, IPO7, IPO8, IPO9, IPO9-AS1, IPPK, IQCB1, IQCC, IQCH, IQCH-AS1, IQUB, IRAK4,
IREB2, IRF2, IRF2-DT, IRF2BP1, IRF2BPL, IRF3, IRF7, IRF9, IRX2, IRX3, IRX5, ISCA1, ISCA2, ISG15, ISG20L2, ISL1-DT, ISL2, ISOC1, ISOC2, IST1, ISY1, ISY1-RAB43, ITCH, ITFG1, ITFG2,
ITGA3, ITGA5, ITGA7, ITGA9, ITGAE, ITGB1BP1, ITGB3BP, ITGB8, ITK, ITLN2, ITPKC, ITPR1, ITPR1-DT, ITPR2, ITPRID1, ITPRIP, ITPRIPL2, ITSN1, IVNS1ABP, IZUMO1, JADE1, JADE2, JAG1, JAG2, JAK1,
JARID2, JARID2-AS1, JMJD1C, JMJD6, JMY, JOSD2, JPH1, JPT1, JPT2, JTB, JUN, JUP, KANK1, KANK3, KANSL1, KANSL1L, KANSL2, KANSL3, KANTR, KARS1, KASH5, KAT5, KAT6A, KAT6B, KAT7,
KAT8, KATNAL2, KATNB1, KATNIP, KAZALD1, KAZALD1-DT, KBTBD11, KBTBD11-OT1, KBTBD2, KBTBD3, KBTBD4, KBTBD6, KBTBD6-DT, KBTBD7, KCNAB2, KCNAB3, KCNC3, KCND2, KCND3-IT1, KCNE4, KCNG3, KCNH4, KCNIP2-AS1, KCNJ11, KCNJ3,
KCNK1, KCNMB2, KCNN2, KCNN3, KCNQ2, KCNS3, KCNT2, KCTD10, KCTD14, KCTD18, KCTD2, KCTD3, KCTD6, KCTD7, KCTD8, KCTD9, KDM1A, KDM2A, KDM2B, KDM3A, KDM3B, KDM4A, KDM4B, KDM4C, KDM4D,
KDM5C, KDM5D, KDM8, KDSR, KHDC1-AS1, KHDC4, KHDRBS2, KHK, KHSRP, KIAA0319L, KIAA0408, KIAA0586, KIAA0930, KIAA1143, KIAA1217, KIAA1671, KIDINS220, KIF11, KIF13A, KIF15, KIF18A, KIF18B, KIF20A, KIF21A, KIF22,
KIF23-AS1, KIF2A, KIF2C, KIF3B, KIF9, KIFAP3, KIFBP, KIFC1, KIFC2, KIZ, KLB, KLC1, KLC2, KLC4, KLF7, KLHDC1, KLHDC10, KLHDC2, KLHDC3, KLHDC4, KLHDC8A, KLHDC8B, KLHDC9, KLHL20, KLHL22,
KLHL24, KLHL26, KLHL27, KLHL28, KLHL3, KLHL35, KLHL38, KLHL5, KLHL7, KLHL8, KLK1, KLK15, KLK2, KLK4, KLK8, KLKP1, KMO, KMT2A, KMT2C, KMT2D, KMT5A, KMT5B, KMT5C, KNG1, KNL1,
KNSTRN, KNTC1, KPNA2, KPNA3, KPNA6, KPNB1, KPNB1-DT, KPTN, KRABD3, KRABD5, KRR1, KRT10, KRT10-AS1, KRT18, KRT18P23, KRT18P6, KRT18P61, KRT39, KRT4, KRT8, KRT83, KRT8P5, KRTAP2-4, KRTAP3-1, KRTAP5-14P,
KRTCAP2, KRTDAP, KXD1, KYAT3, L3MBTL1, L3MBTL2, LACTB, LAMA3, LAMA4, LAMB2, LAMB3, LAMP5, LAMTOR2, LAMTOR4, LAMTOR5, LAMTOR5-AS1, LANCL1, LANCL2, LAPTM4A, LAPTM4B, LARGE1, LARP1, LARP1B, LARP4, LARP6,
LARP7, LARS1, LARS2, LAS1L, LASP1, LATS2, LBR, LCA5, LCMT1, LCMT1-AS1, LCMT2, LCOR, LCORL, LDAF1, LDB1, LDHA, LDHB, LDHD, LDLR, LDLRAD4, LEMD1, LENG1, LENG8, LENG8-AS1, LENG9,
LEO1, LEPR, LEPROT, LETM2, LETMD1, LGALS3BP, LGALS8, LGALS8-AS1, LGI3, LGI4, LGMN, LGR4, LGR4-AS1, LGR5, LHX1, LHX5, LIAS, LIFR, LIFR-AS1, LIG3, LIG4, LIMA1, LIMCH1, LIMD1, LIN37,
LIN52, LIN54, LIN7C, LINC00051, LINC00052, LINC00173, LINC00240, LINC00339, LINC00397, LINC00408, LINC00448, LINC00467, LINC00472, LINC00559, LINC00562, LINC00609, LINC00612, LINC00616, LINC00642, LINC00654, LINC00658, LINC00662, LINC00664, LINC00665, LINC00667,
LINC00836, LINC00839, LINC00853, LINC00856, LINC00869, LINC00870, LINC00871, LINC00881, LINC00896, LINC00898, LINC00910, LINC00921, LINC00934, LINC00957, LINC00964, LINC01012, LINC01029, LINC01074, LINC01132, LINC01234, LINC01239, LINC01275, LINC01315, LINC01322, LINC01347,
LINC01360, LINC01362, LINC01404, LINC01409, LINC01427, LINC01431, LINC01503, LINC01511, LINC01535, LINC01549, LINC01562, LINC01569, LINC01587, LINC01609, LINC01623, LINC01635, LINC01668, LINC01694, LINC01703, LINC01708, LINC01730, LINC01732, LINC01748, LINC01756, LINC01767,
LINC01775, LINC01844, LINC01849, LINC01886, LINC01902, LINC01923, LINC01963, LINC01970, LINC01978, LINC02002, LINC02028, LINC02068, LINC02111, LINC02118, LINC02166, LINC02168, LINC02202, LINC02226, LINC02263, LINC02268, LINC02288, LINC02293, LINC02366, LINC02371, LINC02446,
LINC02453, LINC02454, LINC02458, LINC02482, LINC02496, LINC02522, LINC02527, LINC02615, LINC02633, LINC02643, LINC02733, LINC02739, LINC02762, LINC02777, LINC02790, LINC02823, LINC02848, LINC02901, LINC02944, LINC02950, LINC02985, LINC02987, LINC03011, LINC03016, LINC03051,
LINC03064, LINC03082, LINC03122, LINGO1, LINS1, LIPA, LIPE, LIPG, LIPH, LITAF, LIX1L, LIX1L-AS1, LMAN2, LMAN2L, LMBR1, LMBR1L, LMF2, LMLN, LMNA, LMNB1, LMNB1-DT, LMNB2, LMO1, LMO3, LMO4,
LMOD1, LMTK2, LMTK3, LNCMB1, LNP1, LNX1, LOC100128770, LOC100129434, LOC100130602, LOC100133225, LOC100287840, LOC100288637, LOC100419318, LOC100420845, LOC100421622, LOC100422399, LOC100505774, LOC100505985, LOC100506444, LOC100506474, LOC100507053, LOC100507250, LOC100507384, LOC100652758, LOC100652967,
LOC100996660, LOC101926907, LOC101927143, LOC101927344, LOC101927495, LOC101927572, LOC101927609, LOC101927793, LOC101927822, LOC101927825, LOC101928053, LOC101928401, LOC101928844, LOC101928894, LOC101929270, LOC101929408, LOC101929488, LOC101929566, LOC101929718, LOC102546299, LOC102723305, LOC105274304, LOC105370532, LOC105370777, LOC105371143,
LOC105371574, LOC105371597, LOC105371899, LOC105372295, LOC105372321, LOC105372430, LOC105372710, LOC105373223, LOC105373496, LOC105374235, LOC105374910, LOC105375050, LOC105375638, LOC105375743, LOC105375924, LOC105377134, LOC105377329, LOC105377543, LOC105378464, LOC107984643, LOC107984948, LOC107985222, LOC107986277, LOC112268032, LOC124900275,
LOC124900291, LOC124900305, LOC124900316, LOC124900322, LOC124900339, LOC124900375, LOC124900430, LOC124900562, LOC124900886, LOC124900890, LOC124901355, LOC124902280, LOC124902439, LOC124902453, LOC124902727, LOC124902860, LOC124903567, LOC124904154, LOC124904613, LOC124904769, LOC124904863, LOC124904890, LOC124904917, LOC124906195, LOC124907725,
LOC127814295, LOC400622, LOC644169, LOC646012, LOH12CR2, LONP1, LONP2, LOXL3, LPAR1, LPIN1, LPIN2, LPL, LPP, LPXN, LRATD2, LRBA, LRCH4, LRCOL1, LRIF1, LRIG1, LRIG2, LRIG3, LRMDA, LRP10, LRP3,
LRP6, LRPPRC, LRRC1, LRRC23, LRRC28, LRRC31, LRRC36, LRRC3B, LRRC41, LRRC45, LRRC47, LRRC49, LRRC4C, LRRC56, LRRC61, LRRC71, LRRC73, LRRC8C, LRRC8C-DT, LRRC8D, LRRCC1, LRRFIP2, LRRIQ1, LRRIQ3, LRRK1,
LRSAM1, LRWD1, LSG1, LSM1, LSM10, LSM14B, LSM4, LSM5, LSM6, LSM8, LSR, LTA4H, LTAP1, LTBP1, LTBP4, LTN1, LTO1, LTV1, LUC7L2, LURAP1, LUZP1, LY6G5C, LYN, LYNX1, LYPD5,
LYRM1, LYRM2, LYRM7, LYSMD1, LYSMD2, LYST, LZIC, LZTFL1, LZTS2, MACF1, MACIR, MACO1, MACROD1, MACROH2A1, MAD1L1, MAD2L1, MAD2L1BP, MAD2L2, MADD, MAF, MAF1, MAFA, MAGEA12, MAGED1, MAGI1,
MAGI2, MAGIX, MAGOH, MAGOHB, MAGT1, MAHAC, MAK16, MALAT1, MALRD1, MALSU1, MALT1, MALT1-AS1, MAML3, MAN1B1, MAN1B1-DT, MAN2A1, MAN2B2, MAN2C1, MANBA, MANBAL, MANSC1, MAP1LC3A, MAP1S, MAP2K2, MAP2K5,
MAP2K6, MAP2K7, MAP3K11, MAP3K12, MAP3K13, MAP3K14, MAP3K2, MAP3K2-DT, MAP3K3, MAP3K4-AS1, MAP3K7, MAP3K8, MAP3K9, MAP3K9-DT, MAP4K1, MAP4K2, MAP4K3, MAP9, MAPDA, MAPK1, MAPK10, MAPK14, MAPK4, MAPK7, MAPK8,
MAPKAPK2, MAPKAPK5, MAPKAPK5-AS1, MAPKBP1, MAPRE2, MAPT, MARCHF5, MARCKS, MARF1, MARK2, MARK3, MARS1, MAST1, MAST2, MAST4, MASTL, MAT2A, MAT2B, MATCAP1, MATCAP2, MATN1, MATN1-AS1, MAU2, MAVS, MAX,
MBD4, MBD6, MBIP, MBL1P, MBNL2, MBOAT1, MBOAT7, MBTD1, MBTPS1, MBTPS2, MC1R, MC4R, MCAM, MCC, MCCC1, MCEE, MCEMP1, MCF2L, MCL1, MCM10, MCM3, MCM4, MCM6, MCM8, MCM9,
MCMBP, MCOLN2, MCRIP2, MCRIP2P2, MCTP1, MCTP2, MCTS1, MCU, MCUB, MDC1, MDGA1, MDH1, MDH1B, MDM4, MDN1, MDP1, MEA1, MEAK7, MECOM, MECP2, MED1, MED11, MED12, MED12L, MED13,
MED15, MED15P9, MED16, MED17, MED18, MED19, MED20, MED21, MED22, MED23, MED24, MED25, MED26, MED27, MED28, MED28-DT, MED29, MED30, MED7, MEF2A, MEF2C, MEF2C-AS1, MEF2C-AS2, MEF2D, MEGF8,
MEIOC, MEIS1, MEIS2, MEMO1, MEN1, MEOX1, MEPCE, MESD, MESP1, METAP2, Metazoa_SRP, METTL1, METTL13, METTL15, METTL17, METTL18, METTL23, METTL25, METTL25B, METTL26, METTL2A, METTL2B, METTL3, METTL9, MEX3A,
MEX3C, MFAP1, MFF, MFGE8, MFN1, MFN2, MFSD12, MFSD6, MFSD8, MGAT4C, MGRN1, MGST2, MGST3, MIA2, MIA3, MIB1, MIB2, MICAL3, MICOS10, MICOS10-DT, MICOS13, MICU1, MICU2, MICU3, MID1IP1,
MIDEAS-AS1, MIEF1, MIEF2, MIF, MIGA1, MIGA2, MIIP, MIMS1, MIMS2, MINDY1, MINDY2, MINDY3, MIOS, MIPEPP3, MIR106B, MIR1273C, MIR1284, MIR1289-1, MIR1302-4, MIR141, MIR17HG, MIR181A2HG, MIR181C, MIR181D, MIR200C,
MIR200CHG, MIR2113HG, MIR2276, MIR22HG, MIR3124, MIR3135A, MIR3143, MIR3153, MIR3181, MIR3190, MIR3193, MIR3199-2, MIR320A, MIR3613, MIR3651, MIR3663, MIR3678, MIR3684, MIR375, MIR3913-1, MIR3928, MIR4279, MIR4300HG, MIR4421, MIR4428,
MIR4445, MIR4453HG, MIR4458HG, MIR4466, MIR4475, MIR4482, MIR449C, MIR4500HG, MIR4513, MIR4521, MIR4638, MIR4661, MIR4674, MIR4677, MIR4703, MIR4716, MIR4726, MIR4727, MIR4754, MIR4790, MIR4795, MIR4999, MIR5087, MIR5188, MIR5189,
MIR525, MIR548AL, MIR548AQ, MIR548AW, MIR567, MIR5707, MIR5708, MIR596, MIR6081, MIR638, MIR659, MIR6815, MIR6853, MIR7-3HG, MIR759, MIR7845, MIR8059, MIR9-1HG, MIR9-3HG, MIR93, MIR933, MIR99AHG, MIRLET7IHG, MIS12, MISFA,
MISO1, MITD1, MIX23, MKKS, MKLN1, MKRN1, MKRN2, MKRN2OS, MKRN3, MLEC, MLF2, MLH1, MLH3, MLLT3, MLPH, MLST8, MLXIPL, MLYCD, MMAB, MMACHC, MMD, MME, MMP10, MMP11, MMP15,
MMP16, MMP20-AS1, MMRN1, MMS19, MMS22L, MMUT, MNMIP1, MNS1, MNT, MOB1A, MOB1B, MOCS2-DT, MOK, MON1A, MON1B, MORC2, MORC3, MORC4, MORF4L1, MORF4L2, MORN5, MOSPD3, MOV10, MOV10L1, MPC2,
MPDU1-AS1, MPDZ, MPHOSPH10, MPHOSPH9, MPI, MPIG6B, MPLKIP, MPND, MPP2, MPP7, MPRIP, MPV17, MPV17L, MPV17L2, MPZL1, MR1, MRAS, MRE11, MRFAP1, MRFAP1L2, MRI1, MRPL1, MRPL11, MRPL12, MRPL13,
MRPL15, MRPL16, MRPL18, MRPL20, MRPL22, MRPL24, MRPL27, MRPL3, MRPL30, MRPL32, MRPL34, MRPL36, MRPL37, MRPL39, MRPL4, MRPL42, MRPL43, MRPL44, MRPL47, MRPL48, MRPL50, MRPL51, MRPL52, MRPL53, MRPL54,
MRPL55, MRPL57P3, MRPL58, MRPL9, MRPS10, MRPS12, MRPS14, MRPS15, MRPS16, MRPS17, MRPS18A, MRPS18B, MRPS18C, MRPS23, MRPS24, MRPS27, MRPS28, MRPS30, MRPS30-DT, MRPS31, MRPS31P5, MRPS33, MRPS35, MRPS5, MRPS7,
MRPS9-AS1, MRRF, MRS2, MSANTD3, MSANTD4, MSH3, MSL2, MSL3, MSRB2, MST1, MST1L, MT-ATP6, MT-ATP8, MT-TK, MT-TS1, MT2A, MTA2, MTA3, MTBP, MTCH2, MTCL3, MTCO3P12, MTCYBP18, MTDH, MTERF1,
MTERF4, MTF2, MTFR1, MTFR2, MTG2, MTHFD1, MTHFD2L, MTHFR, MTIF2, MTIF3, MTM1, MTMR11, MTMR12, MTMR14, MTMR2, MTMR4, MTMR8, MTMR9, MTO1, MTOR, MTPN, MTR, MTREX, MTRF1L, MTRFR,
MTSS1, MTTP, MTUS1, MTUS1-DT, MTX1, MUCL1, MUS81, MVB12A, MVD, MVK, MXD1, MXD4, MXI1, MXRA7, MYBBP1A, MYBPC1, MYC, MYCBP2, MYCN, MYG1, MYH10, MYH9, MYH9-DT, MYL11, MYL12A,
MYL5, MYL6, MYL6B, MYL6B-AS1, MYLK, MYO15A, MYO1C, MYO1E, MYO5A, MYO6, MYO9A, MYO9B, MYOF, MYOM1, MYORG, MYRF, MYRIP, MYT1, MZF1, MZT1, MZT2A, N4BP1, NAA16, NAA20, NAA30,
NAA35, NAA38, NAA40, NAA60, NAA80, NAALADL2, NABP2, NACA, NACA4P, NACAD, NADK, NADK2, NAE1, NAF1, NAGA, NAGK, NAGLU, NAGPA, NAIF1, NANP, NAP1L2, NAP1L4, NAP1L6P, NAPA, NAPEPLD,
NAPG, NARF, NARF-AS2, NASP, NAT1, NAT10, NAXD, NAXE, NBAS, NBPF1, NBPF11, NBPF3, NBR1, NBR2, NCAM2, NCAPD2, NCAPD3, NCAPG, NCAPH2, NCBP1, NCBP2L, NCDN, NCEH1, NCK1, NCK1-DT,
NCKAP5L, NCLN, NCOA2, NCOA4, NCOA7, NCOR2, NCSTN, NDC1, NDEL1, NDRG1, NDRG4, NDST4, NDUFA12, NDUFA13, NDUFA2, NDUFA3, NDUFA5, NDUFA6, NDUFA6-DT, NDUFA8, NDUFAF1, NDUFAF5, NDUFAF6, NDUFAF7, NDUFAF8,
NDUFB1, NDUFB11, NDUFB3, NDUFB4, NDUFB5, NDUFB6, NDUFB7, NDUFB8, NDUFC1, NDUFS1, NDUFS3, NDUFS4, NDUFS7, NDUFS8, NDUFV1, NDUFV1-DT, NDUFV2, NDUFV3, NEAT1, NECAB3, NECAP1, NECTIN2, NECTIN3, NEDD4, NEDD4L,
NEDD8, NEDD8-MDP1, NEDD9, NEGR1, NEK10, NEK11, NEK2, NEK2-DT, NEK3, NEK7, NEK8, NEK9, NELFE, NELL2, NEMF, NEMP1, NEMP2-DT, NES, NEU1, NEURL3, NEUROD4, NEUROG1, NF1, NF2, NFAT5,
NFATC2IP, NFATC3, NFATC4, NFE2L1, NFE2L1-DT, NFE2L2, NFIA, NFIB, NFIX, NFKB1, NFKBIB, NFKBID, NFKBIL1, NFKBIZ, NFRKB, NFX1, NFXL1, NFYA, NFYB, NFYC, NGDN, NGEF, NHERF4, NHLH1, NHLRC1,
NHLRC2, NHLRC3, NHP2, NHSL1, NHSL3, NIBAN2, NIBAN3, NICN1, NIN, NINL, NIP7, NIPAL1, NIPAL2, NIPAL3, NIPBL, NIPSNAP1, NIPSNAP2, NIT1, NKAP, NKAPD1, NKAPP1, NKIRAS1, NKIRAS2, NKRF, NKTR,
NKX2-3, NKX2-5, NLGN2, NLK, NLRX1, NMB, NME1, NME1-NME2, NME2, NME5, NME7, NMNAT1, NMNAT2, NMRAL1, NMT1, NNT, NOAZFP, NOCT, NOL11, NOL12, NOL3, NOL6, NOL7, NOL8, NOL9,
NOLC1, NONO, NOP10, NOP14, NOP16, NOP2, NOP53, NOP56, NOP58, NOP9, NOPCHAP1, NORAD, NOS3, NOSIP, NOTCH1, NOTCH3, NOTO, NPAS1, NPAS2, NPAT, NPC2, NPHP3, NPHP3-ACAD11, NPHP4, NPHS1,
NPNT, NPR1, NPR3, NPY1R, NPY2R, NQO1-AS1, NR1D2, NR1H2, NR1H4, NR2C1, NR2C2, NR2C2AP, NR2F1, NR2F2-AS1, NR3C2, NR6A1, NRBF2, NRBP1, NRDC, NRDE2, NRG4, NRIP3-DT, NRK, NRL, NRM,
NRN1, NRN1L, NRP1, NRTN, NRXN3, NSA2, NSL1, NSMAF, NSMCE1, NSMCE1-DT, NSMCE2, NSMCE3, NSRP1, NSUN2, NSUN3, NSUN4, NSUN5, NSUN6, NT5C, NT5C2, NT5C3A, NT5M, NTAN1, NTNG1, NTPCR,
NTRK2, NUB1, NUBP1, NUBP2, NUBPL, NUCB1, NUCKS1, NUDC, NUDCD1, NUDT13, NUDT15, NUDT16, NUDT16-DT, NUDT17, NUDT19, NUDT2, NUDT5, NUDT6, NUDT9, NUF2, NUFIP1, NUMA1, NUP107, NUP153, NUP205,
NUP35, NUP37, NUP42, NUP43, NUP50, NUP54, NUP62, NUP88, NUP98, NUPR1, NUSAP1, NUTF2, NUTM1, NUTM2A-AS1, NUTM2B-AS1, NVL, NXPH1, NXT1, OARD1, OAT, OAZ2, OBI1, OCEL1, OCIAD1, OCIAD2,
ODAD1, ODAD3, ODAD4, OGA, OGFOD2, OGT, OIP5, OIP5-AS1, OLFM1, OLFM2, OLFML2B, OLMALINC, ONECUT2, OPA1, OPA3, OPN5, OPTN, OR10J1, OR1AB1P, OR2B11, OR2I1, OR4B1, OR5BA1P, ORAI1, ORC1,
ORC2, ORC3, ORC6, ORMDL3, OS9, OSBP, OSBPL10, OSBPL11, OSBPL3, OSBPL6, OSBPL9, OSCAR, OSCP1, OSGEPL1, OSGEPL1-AS1, OSGIN1, OSGIN2, OSR2, OSTC, OSTF1, OSTM1, OTOG, OTUB1, OTUB2, OTUD3,
OTUD5, OTUD6B, OTULINL, OTX1, OVGP1, OXA1L, OXA1L-DT, OXNAD1, OXR1, OXSM, OXSR1, OXTR, P2RX6, P2RY1, P3H3, P3H4, P4HB, PA2G4, PAAF1, PABIR1, PABIR2, PABIR3, PABPC1, PABPN1, PACSIN2,
PAF1, PAFAH1B2, PAFAH1B3, PAFAH2, PAIP2B, PAK1IP1, PAK4, PALB2, PALLD, PALM, PALM3, PALS1, PAM, PAN2, PANK1, PANK2, PANK3, PANK4, PANX1, PAPLN, PAPSS1, PAQR4, PARD6G-AS1, PARG, PARGP1
